Disease: Severe congenital neutropenia-developmental delay syndrome due to SRP54 deficiency
Species: Homo sapiens
Database: Orphanet rare diseases and associated genes
Identifier: ORPHA:675767
Parent terms: is a Rare syndromic intellectual disability without multiple congenital anomalies/dysmorphic syndrome; is a Syndrome with congenital neutropenia as a major feature

Associated genes (1):
- SRP54 (signal recognition particle 54): disease-causing germline mutation(s) (loss of function), PMID:29914977 PMID:30237254
